bumetanide pharmacodynamics pathway
Rattus norvegicus, Rat Genome Database Pathway Ontology annotations

The pathway of bumetanide-target interaction and of the biochemical or physiological responses to drug. The drug blocks the luminal sodium-potassium-chloride symporter in the thick ascending limb of the loop of Henle. Bumetanide is used in the treatment of heart failure.  Genetic variations can cause differences in the response of the organism to the drug.

Identifier: PW:0002155
Parent terms: is a bumetanide drug pathway
Evidence codes: ISO sequence orthology

Genes annotated directly: ISO from SMPDB (33):
- Aqp1 (aquaporin 1)
- Aqp2 (aquaporin 2)
- Aqp3 (aquaporin 3 (Gill blood group))
- Atp1a1 (ATPase Na+/K+ transporting subunit alpha 1)
- Atp1a2 (ATPase Na+/K+ transporting subunit alpha 2)
- Atp1a3 (ATPase Na+/K+ transporting subunit alpha 3)
- Atp1a4 (ATPase Na+/K+ transporting subunit alpha 4)
- Atp1b1 (ATPase Na+/K+ transporting subunit beta 1)
- Atp1b2 (ATPase Na+/K+ transporting subunit beta 2)
- Atp1b3 (ATPase Na+/K+ transporting subunit beta 3)
- Atp1b4 (ATPase Na+/K+ transporting family member beta 4)
- Clcnka (chloride voltage-gated channel Ka)
- Fxyd2 (FXYD domain-containing ion transport regulator 2)
- Nr3c2 (nuclear receptor subfamily 3, group C, member 2)
- Scnn1a (sodium channel epithelial 1 subunit alpha)
- Scnn1b (sodium channel epithelial 1 subunit beta)
- Scnn1g (sodium channel epithelial 1 subunit gamma)
- Slc12a1 (solute carrier family 12 member 1)
- Slc12a3 (solute carrier family 12 member 3)
- Slc12a6 (solute carrier family 12, member 6)
- Slc14a2 (solute carrier family 14 member 2)
- Slc1a1 (solute carrier family 1 member 1)
- Slc22a2 (solute carrier family 22 member 2)
- Slc22a6 (solute carrier family 22 member 6)
- Slc38a4 (solute carrier family 38, member 4)
- Slc3a1 (solute carrier family 3 member 1)
- Slc3a2 (solute carrier family 3 member 2)
- Slc6a20a (solute carrier family 6 member 20a)
- Slc7a5 (solute carrier family 7 member 5)
- Slc7a6 (solute carrier family 7 member 6)
- Slc7a7 (solute carrier family 7 member 7)
- Slc7a8 (solute carrier family 7 member 8)
- Slc7a9 (solute carrier family 7 member 9)
